MP_ABNORMAL_B_WAVE_SHAPE
Mus musculus, MSigDB 2026.2.Mm, Mammalian Phenotype Ontology

any anomaly in the graphical representation of the b-wave in the electroretinogram; the b-wave represents the health of the inner layers of the retina, including the ON bipolar cells and the Muller cells

Exact source: MP:0012035

Members (84):
Cyp4v3, C3ar1, Pcdh15, Rpgr, Pnpla2, Tubgcp4, Rtbdn, Mir183, Adam9, Slc4a5, Tyr, Eml1, Fkrp, Clcc1, Pitx2, Cep250, Cep78, Cx3cr1, Hkdc1, Rp2, Rp1, Bsg, Cfh, Cwc27, Cnga1,
Slc38a8, Lrit3, Crx, Rpgrip1, Fmr1, Nmnat1, C3, Sdccag8, Rs1, Sod1, Ctnna1, Epg5, Mapk8, Hadha, Hcar1, Prph2, Lrp5, Tlcd3b, Grm6, Reep6, Agpat3, mt-Nd6, Lztfl1, Ptpn6, Rho,
Rab28, Yap1, Tshr, Epor, Adrb2, Irf3, Mfrp, Glra1, Samd7, Mtnr1a, Myo7a, Hsp90aa1, Gnat2, Opn1mw, Fscn2, Sirt6, Impg2, Atf6, Fam161a, Enkd1, Kl, Ttll5, Cnga3, Lpcat1, Pcare,
Cerkl, Grn, Gpr75, Cacna1f, Rbp4, Asrgl1, Mef2d, Gt(ROSA)26Sor, Cfap418
